Phenotype: resistance to lithium chloride and sodium dodecyl sulfate (part 2 of 4)
Species: Schizosaccharomyces pombe
Database: PomBase single-locus phenotype annotations
Description: An increased chemical resistance phenotype observed in the vegetative growth phase of the life cycle in which cells grow in the presence of higher concentrations of lithium chloride and sodium dodecyl sulfate than normal.
Identifier: FYPO:0009085
Synonyms: resistance to lithium chloride and SDS; resistance to lithium chloride and SDS during vegetative growth; resistance to lithium chloride and SDS in combination; resistance to lithium chloride and sodium dodecyl sulfate during vegetative growth; resistance to lithium chloride and sodium dodecyl sulfate in combination; resistant to lithium chloride and SDS
Parent terms: is a increased resistance to chemical during vegetative growth

Genes whose perturbation gives this phenotype, continued:
- alg5: alg5delta (deletion, cell growth assay) PMID:37787768
- nep2: nep2delta (deletion, cell growth assay) PMID:37787768
- tal1: tal1delta (deletion, cell growth assay) PMID:37787768
- mtg1: mtg1delta (deletion, cell growth assay) PMID:37787768
- cyb502: cyb502delta (deletion, cell growth assay) PMID:37787768
- stc1: stc1delta (deletion, cell growth assay) PMID:37787768
- his3: his3delta (deletion, cell growth assay) PMID:37787768
- hmo1: hmo1delta (deletion, cell growth assay) PMID:37787768
- smd3: smd3delta (deletion, cell growth assay) PMID:37787768
- slx9: slx9delta (deletion, cell growth assay) PMID:37787768
- mug70: mug70delta (deletion, cell growth assay) PMID:37787768
- mam2: mam2delta (deletion, cell growth assay) PMID:37787768
- twf1: twf1delta (deletion, cell growth assay) PMID:37787768
- rex2 (RNA exonuclease): rex2delta (deletion, cell growth assay) PMID:37787768
- gsf1: gsf1delta (deletion, cell growth assay) PMID:37787768
- str1 (siderophore-Fe(3+) transporter Str1): str1delta (deletion, cell growth assay) PMID:37787768
- asp1 (inositol hexakisphosphate kinase/inositol pyrophosphate synthase): asp1delta (deletion, cell growth assay) PMID:37787768
- ilv5: ilv5delta (deletion, cell growth assay) PMID:37787768
- rps403: rps403delta (deletion, cell growth assay) PMID:37787768
- dad1: dad1delta (deletion, cell growth assay) PMID:37787768
- mrpl39: mrpl39delta (deletion, cell growth assay) PMID:37787768
- SPOM_SPAC11E3.12 (uncharacterized protein): SPAC11E3.12delta (deletion, cell growth assay) PMID:37787768
- SPOM_SPAC57A7.07C: mht1delta (deletion, cell growth assay) PMID:37787768
- lon1: lon1delta (deletion, cell growth assay) PMID:37787768
- leu2 (3-isopropylmalate dehydratase Leu2): leu2delta (deletion, cell growth assay) PMID:37787768
- eca39: eca39delta (deletion, cell growth assay) PMID:37787768
- eaf7 (NuA4 histone acetyltransferase complex subunit Eaf7): eaf7delta (deletion, cell growth assay) PMID:37787768
- plb5: plb5delta (deletion, cell growth assay) PMID:37787768
- SPOM_SPBP4H10.18C: SPBP4H10.18cdelta (deletion, cell growth assay) PMID:37787768
- SPOM_SPAC1B3.20: SPAC1B3.20delta (deletion, cell growth assay) PMID:37787768
- kin1: kin1delta (deletion, cell growth assay) PMID:37787768
- mde4 (microtubule-site clamp monopolin complex subunit Mde4): mde4delta (deletion, cell growth assay) PMID:37787768
- sft2 (transport protein Sft2): sft2delta (deletion, cell growth assay) PMID:37787768
- ubp3: ubp3delta (deletion, cell growth assay) PMID:37787768
- pan6: pan6delta (deletion, cell growth assay) PMID:37787768
- atp25: atp25delta (deletion, cell growth assay) PMID:37787768
- syj1 (inositol-1,4,5-trisphosphate 5-phosphatase 1): syj1delta (deletion, cell growth assay) PMID:37787768
- SPOM_SPAC13G6.13: SPAC13G6.13delta (deletion, cell growth assay) PMID:37787768
- SPOM_SPAC222.18: SPAC222.18delta (deletion, cell growth assay) PMID:37787768
- dus3 (tRNA dihydrouridine synthase Dus3): dus3delta (deletion, cell growth assay) PMID:37787768
- clr4: clr4delta (deletion, cell growth assay) PMID:37787768
- naa38: naa38delta (deletion, cell growth assay) PMID:37787768
- avt5 (vacuolar amino acid transmembrane transporter Avt5): avt5delta (deletion, cell growth assay) PMID:37787768
- SPOM_SPCC191.10: SPCC191.10delta (deletion, cell growth assay) PMID:37787768
- nhm1: nhm1delta (deletion, cell growth assay) PMID:37787768
- fyv4: fyv4delta (deletion, cell growth assay) PMID:37787768
- zip2: zip2delta (deletion, cell growth assay) PMID:37787768
- pby1: pby1delta (deletion, cell growth assay) PMID:37787768
- rpl803: rpl803delta (deletion, cell growth assay) PMID:37787768
- new4: new4delta (deletion, cell growth assay) PMID:37787768
- naa30: naa30delta (deletion, cell growth assay) PMID:37787768
- mks1: mks1delta (deletion, cell growth assay) PMID:37787768
- trs130 (TRAPP complex subunit Trs130): trs130delta (deletion, cell growth assay) PMID:37787768
- SPOM_SPBC23G7.10C: SPBC23G7.10cdelta (deletion, cell growth assay) PMID:37787768
- pik3: pik3delta (deletion, cell growth assay) PMID:37787768
- pcf2 (CAF assembly factor complex subunit B Pcf2): pcf2delta (deletion, cell growth assay) PMID:37787768
- SPOM_SPBC3B8.06: SPBC3B8.06delta (deletion, cell growth assay) PMID:37787768
- coq6: coq6delta (deletion, cell growth assay) PMID:37787768
- abc4: abc4delta (deletion, cell growth assay) PMID:37787768
- SPOM_SPAP32A8.02: SPAP32A8.02delta (deletion, cell growth assay) PMID:37787768
- SPOM_SPBC106.03: SPBC106.03delta (deletion, cell growth assay) PMID:37787768
- met8: met8delta (deletion, cell growth assay) PMID:37787768
- phb1: phb1delta (deletion, cell growth assay) PMID:37787768
- pex1: pex1delta (deletion, cell growth assay) PMID:37787768
- uba2: uba2delta (deletion, cell growth assay) PMID:37787768
- cek1: cek1delta (deletion, cell growth assay) PMID:37787768
- mce1: mce1delta (deletion, cell growth assay) PMID:37787768
- SPOM_SPAC3C7.13C (glucose-6-phosphate 1-dehydrogenase): SPAC3C7.13cdelta (deletion, cell growth assay) PMID:37787768
- SPOM_SPCC417.16 (NADH:ubiquinone reductase complex subunit): SPCC417.16delta (deletion, cell growth assay) PMID:37787768
- get1: get1delta (deletion, cell growth assay) PMID:37787768
- wbp4: wbp4delta (deletion, cell growth assay) PMID:37787768
- SPOM_SPAC1687.07: SPAC1687.07delta (deletion, cell growth assay) PMID:37787768
- gpc1: gpc1delta (deletion, cell growth assay) PMID:37787768
- trm140: trm140delta (deletion, cell growth assay) PMID:37787768
- aps3: aps3delta (deletion, cell growth assay) PMID:37787768
- rps1002: rps1002delta (deletion, cell growth assay) PMID:37787768
- trm61: trm61delta (deletion, cell growth assay) PMID:37787768
- mmc1: mmc1delta (deletion, cell growth assay) PMID:37787768
- rum1: rum1delta (deletion, cell growth assay) PMID:37787768
- fma1: fma1delta (deletion, cell growth assay) PMID:37787768
- ppr7: ppr7delta (deletion, cell growth assay) PMID:37787768
- SPOM_SPAC27E2.14: SPAC27E2.14delta (deletion, cell growth assay) PMID:37787768
- rpl2001: rpl2001delta (deletion, cell growth assay) PMID:37787768
- cgi121: cgi121delta (deletion, cell growth assay) PMID:37787768
- rev1: rev1delta (deletion, cell growth assay) PMID:37787768
- SPOM_SPBC16A3.14: SPBC16A3.14delta (deletion, cell growth assay) PMID:37787768
- SPOM_SPAC25A8.03C: SPAC25A8.03cdelta (deletion, cell growth assay) PMID:37787768
- mca1: mca1delta (deletion, cell growth assay) PMID:37787768
- sck1: sck1delta (deletion, cell growth assay) PMID:37787768
- nrm1: nrm1delta (deletion, cell growth assay) PMID:37787768
- git11: git11delta (deletion, cell growth assay) PMID:37787768
- cho1: cho1delta (deletion, cell growth assay) PMID:37787768
- ubi5 (ubiquitin-40S ribosomal protein S31 fusion protein): ubi5delta (deletion, cell growth assay) PMID:37787768
- sor1: sor1delta (deletion, cell growth assay) PMID:37787768
- ssn6: ssn6delta (deletion, cell growth assay) PMID:37787768
- SPOM_SPBPB2B2.14C (uncharacterized protein): SPBPB2B2.14cdelta (deletion, cell growth assay) PMID:37787768
- dsk2: dsk2delta (deletion, cell growth assay) PMID:37787768
- SPOM_SPBC18E5.08: SPBC18E5.08delta (deletion, cell growth assay) PMID:37787768
- get4: get4delta (deletion, cell growth assay) PMID:37787768
- prf1: prf1delta (deletion, cell growth assay) PMID:37787768
- ess1: ess1delta (deletion, cell growth assay) PMID:37787768
- nst1: nst1delta (deletion, cell growth assay) PMID:37787768
- thi4: thi4delta (deletion, cell growth assay) PMID:37787768
- clg1: clg1delta (deletion, cell growth assay) PMID:37787768
- rps1902: rps1902delta (deletion, cell growth assay) PMID:37787768
- saf5: saf5delta (deletion, cell growth assay) PMID:37787768
- qcr10: qcr10delta (deletion, cell growth assay) PMID:37787768
- SPOM_SPAPB24D3.02C: SPAPB24D3.02cdelta (deletion, cell growth assay) PMID:37787768
- ssu72: ssu72delta (deletion, cell growth assay) PMID:37787768
- ptl2: ptl2delta (deletion, cell growth assay) PMID:37787768
- spo4: spo4delta (deletion, cell growth assay) PMID:37787768
- ryh1: ryh1delta (deletion, cell growth assay) PMID:37787768
- tam5: tam5delta (deletion, cell growth assay) PMID:37787768
- pal2: pal2delta (deletion, cell growth assay) PMID:37787768
- phb2: phb2delta (deletion, cell growth assay) PMID:37787768
- fta6 (protein Fta6): fta6delta (deletion, cell growth assay) PMID:37787768
- gpa2: gpa2delta (deletion, cell growth assay) PMID:37787768
- ppa2: ppa2delta (deletion, cell growth assay) PMID:37787768
- hdd1: hdd1delta (deletion, cell growth assay) PMID:37787768
- fex1: fex1delta (deletion, cell growth assay) PMID:37787768
- nrl1: nrl1delta (deletion, cell growth assay) PMID:37787768
- pud1: pud1delta (deletion, cell growth assay) PMID:37787768
- tif512: tif512delta (deletion, cell growth assay) PMID:37787768
- gpd2: gpd2delta (deletion, cell growth assay) PMID:37787768
- SPOM_SPCC613.02: SPCC613.02delta (deletion, cell growth assay) PMID:37787768
- naa35: naa35delta (deletion, cell growth assay) PMID:37787768
- mal1: mal1delta (deletion, cell growth assay) PMID:37787768
- urg3: urg3delta (deletion, cell growth assay) PMID:37787768
- alg8: alg8delta (deletion, cell growth assay) PMID:37787768
- lap2: lap2delta (deletion, cell growth assay) PMID:37787768
- atp7: atp7delta (deletion, cell growth assay) PMID:37787768
- dbl2: dbl2delta (deletion, cell growth assay) PMID:37787768
- dnf2: dnf2delta (deletion, cell growth assay) PMID:37787768
- pdk1: pdk1delta (deletion, cell growth assay) PMID:37787768
- alg10: alg10delta (deletion, cell growth assay) PMID:37787768
- ssr4: ssr4delta (deletion, cell growth assay) PMID:37787768
- gbs1: gbs1delta (deletion, cell growth assay) PMID:37787768
- isp4: isp4delta (deletion, cell growth assay) PMID:37787768
- arg5: arg5delta (deletion, cell growth assay) PMID:37787768
- gtr1: gtr1delta (deletion, cell growth assay) PMID:37787768
- rpl15: rpl15delta (deletion, cell growth assay) PMID:37787768
- par2: par2delta (deletion, cell growth assay) PMID:37787768
- sds21: sds21delta (deletion, cell growth assay) PMID:37787768
- bag101: bag101delta (deletion, cell growth assay) PMID:37787768
- SPOM_SPBC30D10.05C: nre1delta (deletion, cell growth assay) PMID:37787768
- fic1: fic1delta (deletion, cell growth assay) PMID:37787768
- nce103: nce103delta (deletion, cell growth assay) PMID:37787768
- atp11 (F1-ATPase chaperone Atp11): atp11delta (deletion, cell growth assay) PMID:37787768
- SPOM_SPAP27G11.14C (uncharacterized protein): SPAP27G11.14cdelta (deletion, cell growth assay) PMID:37787768
- rmn1 (MTREC (exosome adaptor) complex RNA-binding subunit Rmn1): rmn1delta (deletion, cell growth assay) PMID:37787768
- SPOM_SPCC1442.11C: SPCC1442.11cdelta (deletion, cell growth assay) PMID:37787768
- hht1: hht1delta (deletion, cell growth assay) PMID:37787768
- rbd3: rbd3delta (deletion, cell growth assay) PMID:37787768
- amt1 (plasma membrane ammonium transmembrane transporter Amt1): amt1delta (deletion, cell growth assay) PMID:37787768
- but2: but2delta (deletion, cell growth assay) PMID:37787768
- osh42: osh42delta (deletion, cell growth assay) PMID:37787768
- aps1: aps1delta (deletion, cell growth assay) PMID:37787768
- ubp16: ubp16delta (deletion, cell growth assay) PMID:37787768
- cwf29: cwf29delta (deletion, cell growth assay) PMID:37787768
- omh6: omh6delta (deletion, cell growth assay) PMID:37787768
- ptc2: ptc2delta (deletion, cell growth assay) PMID:37787768
- pnu1: pnu1delta (deletion, cell growth assay) PMID:37787768
- SPOM_SPBC21B10.08C: SPBC21B10.08cdelta (deletion, cell growth assay) PMID:37787768
- fmd1: fmd1delta (deletion, cell growth assay) PMID:37787768
- fap2: fap2delta (deletion, cell growth assay) PMID:37787768
- spn3 (mitotic septin Spn3): spn3delta (deletion, cell growth assay) PMID:37787768
- cmb1: cmb1delta (deletion, cell growth assay) PMID:37787768
- SPOM_SPCC18.17C: hsm3delta (deletion, cell growth assay) PMID:37787768
- SPOM_SPAC18B11.11: SPAC18B11.11delta (deletion, cell growth assay) PMID:37787768
- atp10: atp10delta (deletion, cell growth assay) PMID:37787768
- yea4: yea4delta (deletion, cell growth assay) PMID:37787768
- SPOM_SPAC8F11.08C: SPAC8F11.08cdelta (deletion, cell growth assay) PMID:37787768
- man1: man1delta (deletion, cell growth assay) PMID:37787768
- gyp51 (GTPase-activating protein Gyp51): gyp51delta (deletion, cell growth assay) PMID:37787768
- rpl2801: rpl2801delta (deletion, cell growth assay) PMID:37787768
- rad55: rad55delta (deletion, cell growth assay) PMID:37787768
- nts1: nts1delta (deletion, cell growth assay) PMID:37787768
- vtc4 (transporter chaperone complex subunit vtc4): vtc4delta (deletion, cell growth assay) PMID:37787768
- SPOM_SPBC18E5.14C: SPBC18E5.14cdelta (deletion, cell growth assay) PMID:37787768
- clr5: clr5delta (deletion, cell growth assay) PMID:37787768
- sdh8: sdh8delta (deletion, cell growth assay) PMID:37787768
- nup40: nup40delta (deletion, cell growth assay) PMID:37787768
- bot1: bot1delta (deletion, cell growth assay) PMID:37787768
- ppk26: pan302delta (deletion, cell growth assay) PMID:37787768
- rad51: rad51delta (deletion, cell growth assay) PMID:37787768
- git3: git3delta (deletion, cell growth assay) PMID:37787768
- ndi1: ndi1delta (deletion, cell growth assay) PMID:37787768
- gem1 (ERMES complex GTPase subunit Gem1): gem1delta (deletion, cell growth assay) PMID:37787768
- atg17: atg17delta (deletion, cell growth assay) PMID:37787768
- yaf9 (NuA4 and Swr1 complex YEATS family subunit Yaf9): yaf9delta (deletion, cell growth assay) PMID:37787768
- psi1: psi1delta (deletion, cell growth assay) PMID:37787768
- rec24: rec24delta (deletion, cell growth assay) PMID:37787768
- rbd2: rbd2delta (deletion, cell growth assay) PMID:37787768
- SPOM_SPBC409.08: SPBC409.08delta (deletion, cell growth assay) PMID:37787768
- din1: din1delta (deletion, cell growth assay) PMID:37787768
- rps1201: rps1201delta (deletion, cell growth assay) PMID:37787768
- ltc2: ltc2delta (deletion, cell growth assay) PMID:37787768
- SPOM_SPBC1271.10C: SPBC1271.10cdelta (deletion, cell growth assay) PMID:37787768
- SPOM_SPBC115.03: SPBC115.03delta (deletion, cell growth assay) PMID:37787768
- spn5: spn5delta (deletion, cell growth assay) PMID:37787768
- ell1: ell1delta (deletion, cell growth assay) PMID:37787768
- skb5: skb5delta (deletion, cell growth assay) PMID:37787768
- cyp4: cyp4delta (deletion, cell growth assay) PMID:37787768
- SPOM_SPBC21B10.15: SPBC21B10.15delta (deletion, cell growth assay) PMID:37787768
- atg24: atg24delta (deletion, cell growth assay) PMID:37787768
- SPOM_SPAC5H10.07: SPAC5H10.07delta (deletion, cell growth assay) PMID:37787768
- sgo1 (shugoshin Sgo1): sgo1delta (deletion, cell growth assay) PMID:37787768
- rid1: rid1delta (deletion, cell growth assay) PMID:37787768
- cwf14: cwf14delta (deletion, cell growth assay) PMID:37787768
- SPOM_SPAC977.06: SPAC977.06delta (deletion, cell growth assay) PMID:37787768
- pof9 (F-box protein Pof9): pof9delta (deletion, cell growth assay) PMID:37787768
- nfs1: nfs1delta (deletion, cell growth assay) PMID:37787768
- apl5: apl5delta (deletion, cell growth assay) PMID:37787768
- ctr4: ctr4delta (deletion, cell growth assay) PMID:37787768
- sdh3: sdh3delta (deletion, cell growth assay) PMID:37787768
- mak2: mak2delta (deletion, cell growth assay) PMID:37787768
- bop1: bop1delta (deletion, cell growth assay) PMID:37787768
- alg9: alg9delta (deletion, cell growth assay) PMID:37787768
- rrg9: rrg9delta (deletion, cell growth assay) PMID:37787768
- dhd1: dhd1delta (deletion, cell growth assay) PMID:37787768
- pro2: pro2delta (deletion, cell growth assay) PMID:37787768
- rpn502: rpn502delta (deletion, cell growth assay) PMID:37787768
- pha2: pha2delta (deletion, cell growth assay) PMID:37787768
- SPOM_SPAC4G8.04: SPAC4G8.04delta (deletion, cell growth assay) PMID:37787768
- cyc1: cyc1delta (deletion, cell growth assay) PMID:37787768
- bdf2: bdf2delta (deletion, cell growth assay) PMID:37787768
- rlp1: rlp1delta (deletion, cell growth assay) PMID:37787768
- ure7: ure7delta (deletion, cell growth assay) PMID:37787768
- cox16: cox16delta (deletion, cell growth assay) PMID:37787768
- SPOM_SPAC688.12C: SPAC688.12cdelta (deletion, cell growth assay) PMID:37787768
- fft1: fft1delta (deletion, cell growth assay) PMID:37787768
- nse5: nse5delta (deletion, cell growth assay) PMID:37787768
- hhp1: hhp1delta (deletion, cell growth assay) PMID:37787768
- SPOM_SPAC24H6.10C: aro4delta (deletion, cell growth assay) PMID:37787768
- SPOM_SPBC1271.03C: SPBC1271.03cdelta (deletion, cell growth assay) PMID:37787768
- ade9: ade9delta (deletion, cell growth assay) PMID:37787768
- gor2: gor2delta (deletion, cell growth assay) PMID:37787768
- nup131: nup131delta (deletion, cell growth assay) PMID:37787768
- slc1: slc1delta (deletion, cell growth assay) PMID:37787768
- nur1: nur1delta (deletion, cell growth assay) PMID:37787768
- syp1: syp1delta (deletion, cell growth assay) PMID:37787768
- SPOM_SPAC18G6.12C: SPAC18G6.12cdelta (deletion, cell growth assay) PMID:37787768
- dre4: dre4delta (deletion, cell growth assay) PMID:37787768
- SPOM_SPAC4F10.17: SPAC4F10.17delta (deletion, cell growth assay) PMID:37787768
- rpl1602: rpl1602delta (deletion, cell growth assay) PMID:37787768
- pdp2: pdp2delta (deletion, cell growth assay) PMID:37787768
- SPOM_SPBC15D4.13C: SPBC15D4.13cdelta (deletion, cell growth assay) PMID:37787768
- atp3 (F1-ATPase gamma subunit atp3): atp3delta (deletion, cell growth assay) PMID:37787768
- toe4: toe4delta (deletion, cell growth assay) PMID:37787768
- gms1: gms1delta (deletion, cell growth assay) PMID:37787768
- vps45: vps45delta (deletion, cell growth assay) PMID:37787768
- mni1: mni1delta (deletion, cell growth assay) PMID:37787768
- rnh202: rnh202delta (deletion, cell growth assay) PMID:37787768
- tcb1: tcb1delta (deletion, cell growth assay) PMID:37787768
- apl6: apl6delta (deletion, cell growth assay) PMID:37787768
- dop1: dop1delta (deletion, cell growth assay) PMID:37787768
- coa3: coa3delta (deletion, cell growth assay) PMID:37787768
- fur4: fur4delta (deletion, cell growth assay) PMID:37787768
- nod1: nod1delta (deletion, cell growth assay) PMID:37787768
- dph1: dph1delta (deletion, cell growth assay) PMID:37787768
- pdp1: pdp1delta (deletion, cell growth assay) PMID:37787768
- rpl2102: rpl2102delta (deletion, cell growth assay) PMID:37787768
- cox6: cox6delta (deletion, cell growth assay) PMID:37787768
- pdi2: pdi2delta (deletion, cell growth assay) PMID:37787768
- mug168: mug168delta (deletion, cell growth assay) PMID:37787768
- tps2: tps2delta (deletion, cell growth assay) PMID:37787768
- idp1: idp1delta (deletion, cell growth assay) PMID:37787768
- alb1: alb1delta (deletion, cell growth assay) PMID:37787768
- adg3: adg3delta (deletion, cell growth assay) PMID:37787768
- mre11: mre11delta (deletion, cell growth assay) PMID:37787768
- tif452: tif452delta (deletion, cell growth assay) PMID:37787768
- cmc2: cmc1delta (deletion, cell growth assay) PMID:37787768
- SPOM_SPAC2H10.01: SPAC2H10.01delta (deletion, cell growth assay) PMID:37787768
- rad52: rad52delta (deletion, cell growth assay) PMID:37787768
- rgp1: rgp1delta (deletion, cell growth assay) PMID:37787768
- coa1: coa1delta (deletion, cell growth assay) PMID:37787768
- puf6: puf6delta (deletion, cell growth assay) PMID:37787768
- mex67: mex67delta (deletion, cell growth assay) PMID:37787768
- hht2 (histone H3 h3.2): hht2delta (deletion, cell growth assay) PMID:37787768
- tae1: tae1delta (deletion, cell growth assay) PMID:37787768
- oct1 (peptidase Oct1): oct1delta (deletion, cell growth assay) PMID:37787768
- sdg1: sdg1delta (deletion, cell growth assay) PMID:37787768
- ubp2: ubp2delta (deletion, cell growth assay) PMID:37787768
- snz1: snz1delta (deletion, cell growth assay) PMID:37787768
- atp20 (F0-ATPase subunit G): atp20delta (deletion, cell growth assay) PMID:37787768
- ade3 (phosphoribosylformylglycinamidine synthase Ade3): ade3delta (deletion, cell growth assay) PMID:37787768
- mug150: mug150delta (deletion, cell growth assay) PMID:37787768
- scs7: scs7delta (deletion, cell growth assay) PMID:37787768
- emp24: emp24delta (deletion, cell growth assay) PMID:37787768
- rpt6: rpt6delta (deletion, cell growth assay) PMID:37787768
- ura5: ura5delta (deletion, cell growth assay) PMID:37787768
- gto2: gto2delta (deletion, cell growth assay) PMID:37787768
- rrp16: rrp16delta (deletion, cell growth assay) PMID:37787768
- mag1: mag1delta (deletion, cell growth assay) PMID:37787768
- pof3: pof3delta (deletion, cell growth assay) PMID:37787768
- SPOM_SPBC530.02: SPBC530.02delta (deletion, cell growth assay) PMID:37787768
- sey1: sey1delta (deletion, cell growth assay) PMID:37787768
- nep1: nep1delta (deletion, cell growth assay) PMID:37787768
- thi1: thi1delta (deletion, cell growth assay) PMID:37787768
- rpa34: rpa34delta (deletion, cell growth assay) PMID:37787768
- SPOM_SPBC16G5.06: SPBC16G5.06delta (deletion, cell growth assay) PMID:37787768
- wpl1: wpl1delta (deletion, cell growth assay) PMID:37787768
- SPOM_SPAC23G3.05C: rax1delta (deletion, cell growth assay) PMID:37787768
- pmt3: pmt3delta (deletion, cell growth assay) PMID:37787768
- frg1: frg1delta (deletion, cell growth assay) PMID:37787768
- SPOM_SPCC320.06: SPCC320.06delta (deletion, cell growth assay) PMID:37787768
- SPOM_SPBC713.09: SPBC713.09delta (deletion, cell growth assay) PMID:37787768
- SPOM_SPBC25B2.08: SPBC25B2.08delta (deletion, cell growth assay) PMID:37787768
- pop2: pop2delta (deletion, cell growth assay) PMID:37787768
- set5: set5delta (deletion, cell growth assay) PMID:37787768
- snr1: snr1delta (deletion, cell growth assay) PMID:37787768
- cys11: cys11delta (deletion, cell growth assay) PMID:37787768
- grh1: grh1delta (deletion, cell growth assay) PMID:37787768
- spd1: spd1delta (deletion, cell growth assay) PMID:37787768
- tra1: tra1delta (deletion, cell growth assay) PMID:37787768
- gih35: gih35delta (deletion, cell growth assay) PMID:37787768
- bdc1: bdc1delta (deletion, cell growth assay) PMID:37787768
- gir2: gir2delta (deletion, cell growth assay) PMID:37787768
- ung1: ung1delta (deletion, cell growth assay) PMID:37787768
- gst1: gst1delta (deletion, cell growth assay) PMID:37787768
- cox5: cox5delta (deletion, cell growth assay) PMID:37787768
- SPOM_SPAC23C4.09C: SPAC23C4.09cdelta (deletion, cell growth assay) PMID:37787768
- SPOM_SPAC11D3.09: agm1delta (deletion, cell growth assay) PMID:37787768
- rqt2: rqt2delta (deletion, cell growth assay) PMID:37787768
- ste20: ste20delta (deletion, cell growth assay) PMID:37787768
- mhf2: mhf2delta (deletion, cell growth assay) PMID:37787768
- aha1: aha1delta (deletion, cell growth assay) PMID:37787768
- rpm2: rpm2delta (deletion, cell growth assay) PMID:37787768
- pdc202: pdc202delta (deletion, cell growth assay) PMID:37787768
- rpl1201: rpl1201delta (deletion, cell growth assay) PMID:37787768
- mug161: mug161delta (deletion, cell growth assay) PMID:37787768
- tom6: tom6delta (deletion, cell growth assay) PMID:37787768
- sim3: sim3delta (deletion, cell growth assay) PMID:37787768
- lem2: lem2delta (deletion, cell growth assay) PMID:37787768
- gmh5: gmh5delta (deletion, cell growth assay) PMID:37787768
- tim8: tim8delta (deletion, cell growth assay) PMID:37787768
- icp55: icp55delta (deletion, cell growth assay) PMID:37787768
- yps1: yps1delta (deletion, cell growth assay) PMID:37787768
- nop16 (ribosome biogenesis protein Nop16): nop16delta (deletion, cell growth assay) PMID:37787768
- imp2 (F-BAR domain protein Imp2): imp2delta (deletion, cell growth assay) PMID:37787768
- xan1: xan1delta (deletion, cell growth assay) PMID:37787768
- rpl102 (60S ribosomal protein uL1): rpl102delta (deletion, cell growth assay) PMID:37787768
- ime4 (mRNA (2'-O-methyladenosine-N(6)-)-methyltransferase): ime4delta (deletion, cell growth assay) PMID:37787768
- vba2: vba2delta (deletion, cell growth assay) PMID:37787768
- cyp9: cyp9delta (deletion, cell growth assay) PMID:37787768
- atp17 (F0-ATPase subunit F): atp17delta (deletion, cell growth assay) PMID:37787768
- atp15: atp15delta (deletion, cell growth assay) PMID:37787768
- not11: not11delta (deletion, cell growth assay) PMID:37787768
- kex1: kex1delta (deletion, cell growth assay) PMID:37787768
- meu6: meu6delta (deletion, cell growth assay) PMID:37787768
- pub3: pub3delta (deletion, cell growth assay) PMID:37787768
- swc5: swc5delta (deletion, cell growth assay) PMID:37787768
- isu1: isu1delta (deletion, cell growth assay) PMID:37787768
- rga4 (Rho-type GTPase-activating protein Rga4): rga4delta (deletion, cell growth assay) PMID:37787768
- SPOM_SPCC569.04: SPCC569.04delta (deletion, cell growth assay) PMID:37787768
- mmp2: mmp2delta (deletion, cell growth assay) PMID:37787768
- mpc2: mpc2delta (deletion, cell growth assay) PMID:37787768
- coq11: coq11delta (deletion, cell growth assay) PMID:37787768
- tlg2: tlg2delta (deletion, cell growth assay) PMID:37787768
- SPOM_SPAC4A8.02C: SPAC4A8.02cdelta (deletion, cell growth assay) PMID:37787768
